establishment or maintenance of microtubule cytoskeleton polarity
Caenorhabditis elegans, Gene Ontology annotations

Any cellular process that results in the specification, formation or maintenance of polarized microtubule-based cytoskeletal structures.

Identifier: GO:0030951
Parent terms: is a microtubule cytoskeleton organization; is a establishment or maintenance of cytoskeleton polarity
Aspect: biological process
Evidence codes: IBA biological aspect of ancestor; IEA electronic annotation; IMP mutant phenotype

Genes annotated directly (7):
- F54A3.2 (TOG domain-containing protein): involved in, IEA; IBA
- unc-33 (Amidohydrolase-related domain-containing protein;Protein unc-33): involved in, IMP (occurs in PVD; occurs in PHC; results in morphogenesis of dendrite) PMID:30254025
- cdk-5 (Cyclin-dependent-like kinase 5): involved in, IMP (occurs in DB neuron; part of dendrite) PMID:22699897
- zyg-9 (Zygote defective protein 9): involved in, IEA; IBA
- unc-44 (AO66 ankyrin;Ankyrin-2;Trans-sialidase;UNC-44;ZU5 domain-containing protein): involved in, IMP (occurs in PVD; occurs in PHC; results in morphogenesis of dendrite) PMID:30254025
- T08D2.8 (TOG domain-containing protein): involved in, IEA
- unc-116 (Kinesin heavy chain): involved in, IMP PMID:23482306; IMP (occurs in PVD; occurs in PHC; results in morphogenesis of dendrite) PMID:30254025; IMP PMID:33460640; IEA
